# Natural killer cell, fallopian tube

Organism: Homo sapiens
Source: Human Reference Atlas ASCT+B tables
Organ: fallopian tube
References: https://doi.org/10.1016/j.celrep.2021.108978

Gene markers (1):
KLRC1

Protein markers (1):
- NCAM1 (neural cell adhesion molecule 1)

Located in: lamina propria of Fallopian tube intramural segment; lamina propria of Fallopian tube isthmus; lamina propria Fallopian tube ampulla; lamina propria of Fallopian tube infundibulum; lamina propria of Fallopian tube fimbria
